Relations of Homo sapiens ACP6 in MSigDB transcription factor motif sets, through Pathway Commons

ACP6 has its expression controlled by FOXJ1; FOXJ2; POU2F1; PRRX2; VSX1.